Set: Human rhinovirus A15 1B (VP2)
Species: Homo sapiens
Database: Enrichr library Virus-Host PPI P-HIPSTer 2020
Set type: human proteins that interact, or are predicted to interact, with a virus or viral protein
Resource: http://phipster.org/

Genes (31):
APP, BAG3, BRCA1, C4BPA, CD46, CD55, CFHR4, CSMD1, CSMD3, CSNK2A1, FN1, GRB2, GSK3B, ICAM1, ITGA4, NPM1, SELE, SELP, SFN, SRC, STAT1, STAT3, SVEP1, TRIB3, VCAM1,
YWHAB, YWHAE, YWHAG, YWHAH, YWHAQ, YWHAZ
